GO term: lipid transport across blood-brain barrier
Species: Xenopus tropicalis
Database: Gene Ontology annotations
Description: The directed movement of lipid molecules passing through the blood-brain barrier.
Identifier: GO:1990379
Synonyms: lipid transport across blood brain barrier
Parent terms: is a lipid transport; is a transport across blood-brain barrier
Aspect: biological process
Evidence codes: IBA biological aspect of ancestor; ISS sequence or structural similarity

Genes annotated directly (1):
- mfsd2a (major facilitator superfamily domain containing 2A): acts upstream of or within, ISS | involved in, IBA
